Organism: Mus musculus
Source: Alliance of Genome Resources curated wild-type expression
Aspect: anatomical structure
Further genes annotated only to more specific terms: 5507

Genes expressed here (487):
- 1110002E22Rik: (TS21, RNA in situ)
- 2610305J24Rik: (TS20, RNA in situ)
- 4921509J17Rik (RIKEN cDNA 4921509J17 gene): (TS23, RNA in situ)
- 4930422N03Rik: (TS20, RNA in situ); (TS21, RNA in situ); 2 more
- 4933409K07Rik: (TS21, RNA in situ)
- 4933438K21Rik: (TS21, RNA in situ)
- 5830407P18Rik: (TS20, RNA in situ)
- 8030497I03Rik: (TS20, RNA in situ)
- Aadac: (TS21, RNA in situ)
- Aard: (TS21, RNA in situ)
- Acaa1b (acetyl-Coenzyme A acyltransferase 1B): (TS21, RNA in situ)
- Ace2: (TS21, RNA in situ)
- Acox3 (acyl-Coenzyme A oxidase 3, pristanoyl): (TS20, RNA in situ)
- Acss1: (TS20, RNA in situ)
- Acta2: (TS25, RNA in situ)
- Actc1: (TS21, RNA in situ)
- Actg2: (TS25, RNA in situ)
- Adam19: (TS21, RNA in situ); (TS20, RNA in situ)
- Adam24: (TS20, RNA in situ)
- Adamts5: (TS20, RNA in situ)
- Adgre1 (adhesion G protein-coupled receptor E1): (TS25, RNA in situ)
- Aff3: (TS21, RNA in situ)
- Aldh1a2: (TS21, RNA in situ)
- Amhr2: (TS25, RNA in situ)
- Ano1: (TS20, RNA in situ); (TS23, RNA in situ)
- Anxa8: (TS23, RNA in situ)
- Apcdd1 (adenomatosis polyposis coli down-regulated 1): (TS21, RNA in situ)
- Ar: (TS25, immunohistochemistry) PMID:11735006
- Arhgef19: (TS26, RNA in situ)
- Arid3a: (TS20, RNA in situ); (TS28, RNA in situ)
- Arl1: (TS20, RNA in situ)
- Arpc1b: (TS21, RNA in situ)
- Aspn (asporin): (TS20, RNA in situ)
- Atf7ip2: (TS21, RNA in situ)
- Atp1b1: (TS23, RNA in situ)
- Atp5mc1: (TS21, RNA in situ)
- Axin2: (TS22, RNA in situ); (TS25, RNA in situ)
- Aym1: (TS21, RNA in situ) PMID:15531368
- B230117O15Rik: (TS20, RNA in situ)
- Bacc1 (BPTF associated chromatin complex component 1): (TS21, RNA in situ)
- Bambi: (TS23, RNA in situ)
- Baz2a: (TS25, RNA in situ)
- Bcas3: (TS28, immunohistochemistry) PMID:16099728
- Bgn: (TS20, RNA in situ)
- Bmi1: (TS25, RNA in situ)
- Bmp2 (bone morphogenetic protein 2): (TS25, RNA in situ)
- Bmp7: (TS25, knock-in reporter) PMID:19159697
- Brme1: (TS21, RNA in situ)
- Btc: (TS23, RNA in situ)
- C1qa: (TS20, RNA in situ)
- C1qbp: (TS20, RNA in situ)
- C1qtnf2: (TS20, RNA in situ)
- C4b: (TS21, RNA in situ)
- Canx: (TS21, RNA in situ)
- Carhsp1: (TS20, RNA in situ)
- Cbln4: (TS20, RNA in situ)
- Ccdc182: (TS21, RNA in situ); (TS20, RNA in situ)
- Ccn5: (TS24, immunohistochemistry) PMID:18481203
- Ccne2: (TS21, RNA in situ)
- Cd24a: (TS20, RNA in situ); (TS25, RNA in situ)
- Cd2ap: (TS21, RNA in situ)
- Cd34: (TS25, RNA in situ); (TS27, RNA in situ); 2 more
- Cd44: (TS27, RNA in situ); (TS25, RNA in situ)
- Cd99l2: (TS21, RNA in situ)
- Cdh1: (TS28, immunohistochemistry) PMID:24753105; (TS25, RNA in situ)
- Cdh11 (cadherin 11): (TS21, RNA in situ)
- Cdh16 (cadherin 16): (TS25, RNA in situ) PMID:10473139; (TS26, RNA in situ) PMID:10473139
- Cdh4: (TS20, RNA in situ); (TS23, RNA in situ)
- Cdk16: (TS28, northern) PMID:1437147
- Cdk18: (TS28, northern) PMID:1437147
- Cdkn1a: (TS21, RNA in situ)
- Cebpa: (TS23, RNA in situ)
- Cebpb: (TS21, immunohistochemistry) PMID:20962249
- Cep83: (TS21, RNA in situ)
- Cldn5: (TS21, RNA in situ)
- Clp1: (TS20, RNA in situ)
- Cltrn: (TS21, RNA in situ)
- Cnbp: (TS20, RNA in situ)
- Col13a1: (TS20, RNA in situ)
- Col14a1: (TS20, RNA in situ)
- Col16a1: (TS20, RNA in situ)
- Col17a1: (TS21, RNA in situ)
- Col18a1: (TS20, RNA in situ)
- Col23a1: (TS21, RNA in situ)
- Col3a1: (TS21, RNA in situ)
- Col4a2 (collagen, type IV, alpha 2): (TS20, RNA in situ)
- Col4a5: (TS20, RNA in situ)
- Col5a2: (TS20, RNA in situ)
- Col6a1: (TS28, RNA in situ); (TS23, RNA in situ); 1 more
- Col6a3: (TS20, RNA in situ)
- Col8a2: (TS21, RNA in situ)
- Col9a1: (TS20, RNA in situ); (TS21, RNA in situ)
- Cpb2: (TS21, RNA in situ); (TS20, RNA in situ)
- Cpeb1: (TS21, RNA in situ)
- Cpm: (TS21, RNA in situ)
- Crabp1: (TS25, RNA in situ)
- Crtap: (TS20, RNA in situ)
- Csrp1: (TS21, RNA in situ)
- Cthrc1: (TS20, RNA in situ)
- Ctnna1: (TS28, immunohistochemistry) PMID:8821035
- Ctnnb1 (catenin beta 1): (TS28, immunohistochemistry) PMID:8821035
- Ctnnd1: (TS28, northern) PMID:1334250
- Ctxn3: (TS21, RNA in situ)
- Cxcl14: (TS21, RNA in situ)
- Cxxc4: (TS21, RNA in situ)
- Cyp4x1: (TS21, RNA in situ)
- Cyp51: (TS20, RNA in situ)
- D130062J21Rik: (TS20, RNA in situ)
- Dact1: (TS21, RNA in situ)
- Dag1: (TS20, RNA in situ)
- Ddr2: (TS21, RNA in situ); (TS25, RNA in situ)
- Ddt: (TS21, RNA in situ)
- Ddx21: (TS20, RNA in situ)
- Ddx47: (TS20, RNA in situ)
- Dhh: (TS21, RNA in situ)
- Dkk1 (dickkopf WNT signaling pathway inhibitor 1): (TS21, RNA in situ)
- Dlx1: (TS21, RNA in situ)
- Dlx5: (TS21, RNA in situ)
- Dlx6os1: (TS21, RNA in situ)
- Dlx6os3: (TS21, RNA in situ)
- Dmrtc1c1: (TS23, RNA in situ); (TS21, RNA in situ); 2 more
- Dmrtc1c2: (TS20, RNA in situ); (TS22, RNA in situ); 2 more
- Dnajc15: (TS21, RNA in situ)
- Dnd1: (TS22, RNA in situ) PMID:15902260
- Dnm3os (dynamin 3, opposite strand): (TS21, RNA in situ)
- Dnmt1: (TS27, RNA in situ); (TS26, RNA in situ); 5 more
- Dnmt3a: (TS25, RNA in situ); (TS26, RNA in situ); 3 more
- Dnmt3b: (TS23, RNA in situ); (TS25, RNA in situ); 4 more
- Dppa5a: (TS21, RNA in situ)
- Dsc3: (TS21, RNA in situ)
- Dsg2: (TS21, RNA in situ)
- Dzip1: (TS21, RNA in situ)
- Eaf2: (TS25, RNA in situ)
- Ebf3 (early B cell factor 3): (TS25, RNA in situ)
- Edf1: (TS21, RNA in situ)
- Efna1: (TS21, RNA in situ)
- Efr3a (EFR3 homolog A): (TS21, RNA in situ)
- Egf: (TS26, RT-PCR) PMID:8593821
- Egfl6 (EGF-like-domain, multiple 6): (TS21, RNA in situ)
- Egr1: (TS21, RNA in situ)
- Elavl1: (TS20, RNA in situ)
- Elf3 (E74-like factor 3): (TS25, RNA in situ); (TS23, RNA in situ)
- Elfn1: (TS21, RNA in situ)
- Elob: (TS21, RNA in situ)
- Elovl6 (ELOVL fatty acid elongase 6): (TS20, RNA in situ)
- Emilin1: (TS21, RNA in situ)
- Enc1 (ectodermal-neural cortex 1): (TS21, RNA in situ)
- Enpep (glutamyl aminopeptidase): (TS21, RNA in situ)
- Entpd5: (TS21, RNA in situ)
- Epha4: (TS21, RNA in situ)
- Erbb2: (TS22, immunohistochemistry) PMID:10545246; (TS21, immunohistochemistry) PMID:10545246
- Esr1: (TS25, western) PMID:1874174; (TS24, RNA in situ) PMID:10330493; 2 more
- Esr2: (TS22, RNA in situ) PMID:10330493
- Esrrg: (TS25, RNA in situ)
- Ets1: (TS25, RNA in situ)
- Etv1: (TS25, RNA in situ)
- Exo1: (TS21, RNA in situ)
- Fam53a: (TS20, RNA in situ)
- Farsb: (TS20, RNA in situ)
- Fbn1 (fibrillin 1): (TS21, RNA in situ)
- Fbp1: (TS21, RNA in situ)
- Fbxo30: (TS20, RNA in situ)
- Fgf10 (fibroblast growth factor 10): (TS25, RNA in situ)
- Fgf15: (TS20, RNA in situ)
- Fgf9: (TS25, RNA in situ)
- Fktn: (TS20, RNA in situ)
- Fmr1nb: (TS23, RNA in situ); (TS22, RNA in situ); 1 more
- Foxa1: (TS20, RNA in situ)
- Foxf1: (TS25, RNA in situ)
- Foxl2: (TS21, RNA in situ)
- Frzb: (TS21, RNA in situ); (TS25, RNA in situ)
- Fst: (TS21, RNA in situ)
- Fus: (TS20, RNA in situ)
- Fyttd1: (TS20, RNA in situ)
- Fzd7: (TS25, RNA in situ)
- Gas6: (TS20, RNA in situ)
- Gata2: (TS25, RNA in situ)
- Gata3 (GATA binding protein 3): (TS23, RNA in situ)
- Gata4: (TS21, immunohistochemistry) PMID:20962249
- Gbx2: (TS28, RT-PCR) PMID:8601031
- Gfra1: (TS21, RNA in situ)
- Gja1: (TS20, RNA in situ); (TS23, RNA in situ); 1 more
- Gnb4: (TS21, RNA in situ)
- Gng2: (TS21, RNA in situ)
- Golm2: (TS21, RNA in situ)
- Gpd1: (TS21, RNA in situ)
- Gpr183: (TS21, RNA in situ)
- Greb1: (TS20, RNA in situ)
- Grhl1: (TS21, RNA in situ)
- Grhl2: (TS25, RNA in situ)
- Gria4: (TS21, RNA in situ)
- Grid2: (TS21, RNA in situ)
- Gsdmc4: (TS21, RNA in situ)
- Gtf2f1: (TS20, RNA in situ)
- Gtf2f2: (TS20, RNA in situ)
- Gucy1a1: (TS21, RNA in situ)
- Gulp1: (TS21, RNA in situ)
- Hapln1: (TS21, RNA in situ)
- Hbb-bh1: (TS21, RNA in situ)
- Hbb-y: (TS21, RNA in situ)
- Hdlbp: (TS21, RNA in situ)
- Hmgcs2: (TS23, RNA in situ); (TS21, RNA in situ); 2 more
- Hoxa10: (TS20, RNA in situ)
- Hoxb13: (TS21, RNA in situ)
- Hoxb8: (TS23, RNA in situ)
- Hs3st3b1: (TS21, RNA in situ)
- Htra1: (TS21, RNA in situ)
- Icam2: (TS28, immunohistochemistry) PMID:16099728
- Id1: (TS21, RNA in situ)
- Ide: (TS21, RNA in situ)
- Igdcc3: (TS21, RNA in situ)
- Igfbp2: (TS21, RNA in situ)
- Igfbp7: (TS21, RNA in situ)
- Ilf3: (TS25, RNA in situ)
- Inca1: (TS21, RNA in situ)
- Ints10: (TS20, RNA in situ)
- Iqgap2: (TS21, RNA in situ)
- Irx3: (TS21, RNA in situ)
- Isl1: (TS23, RNA in situ)
- Itga3: (TS25, RNA in situ)
- Itga4: (TS25, RNA in situ); (TS21, RNA in situ)
- Itga6: (TS25, RNA in situ)
- Itga9: (TS21, RNA in situ)
- Itgb7: (TS20, RNA in situ)
- Itih5: (TS21, RNA in situ); (TS26, RT-PCR) PMID:23539898; 4 more
- Jag1: (TS25, RNA in situ); (TS20, RNA in situ)
- Jup: (TS28, immunohistochemistry) PMID:8821035
- Kcnab1: (TS21, RNA in situ)
- Kcnj8: (TS21, RNA in situ)
- Kcnk1: (TS21, RNA in situ); (TS23, RNA in situ)
- Kdm1a: (TS28, RNA in situ); (TS27, RNA in situ); 5 more
- Kdr: (TS25, RNA in situ); (TS28, immunohistochemistry) PMID:16099728
- Kif5c: (TS21, RNA in situ)
- Kit: (TS25, RNA in situ)
- Kitl: (TS21, RNA in situ)
- Klhl4: (TS21, RNA in situ)
- Kpna2: (TS28, RNA in situ) PMID:17452023; (TS23, RNA in situ) PMID:17452023; 2 more
- Kremen1: (TS25, RNA in situ)
- Krt14: (TS25, RNA in situ)
- Krt15: (TS21, RNA in situ)
- Krt20: (TS25, RNA in situ)
- Krt6a: (TS21, RNA in situ)
- Krt7: (TS25, RNA in situ)
- Krt8: (TS20, RNA in situ)
- Lama1: (TS20, RNA in situ)
- Lama4: (TS20, RNA in situ)
- Lamb1: (TS20, RNA in situ)
- Lef1 (lymphoid enhancer binding factor 1): (TS25, RNA in situ); (TS21, RNA in situ)
- Lgals1: (TS21, RNA in situ)
- Lgr5: (TS21, RNA in situ)
- Lhfpl3: (TS21, RNA in situ)
- Lhx1: (TS23, knock-in reporter) PMID:14695376; (TS24, knock-in reporter) PMID:14695376; 2 more
- Lhx1os (LIM homeobox 1, opposite strand): (TS20, RNA in situ)
- Limd2: (TS20, RNA in situ)
- Lims1 (LIM and senescent cell antigen-like domains 1): (TS20, RNA in situ)
- Lix1l: (TS21, RNA in situ)
- Lmcd1 (LIM and cysteine-rich domains 1): (TS21, RNA in situ)
- Loxl1: (TS20, RNA in situ)
- Lrp5: (TS25, RNA in situ)
- Lrrc34: (TS21, RNA in situ); (TS23, RNA in situ); 2 more
- Lrrc40: (TS20, RNA in situ)
- Lrrn4 (leucine rich repeat neuronal 4): (TS21, RNA in situ)
- Ltbp1: (TS20, RNA in situ); (TS23, RNA in situ)
- Ly86: (TS21, RNA in situ)
- M1ap: (TS21, RNA in situ); (TS22, RNA in situ); 1 more
- Macrod2: (TS21, RNA in situ)
- Maf: (TS21, RNA in situ)
- Mak16: (TS20, RNA in situ)
- Man1a2: (TS21, RNA in situ)
- Mbd2: (TS23, RNA in situ); (TS25, RNA in situ); 3 more
- Mbtps1: (TS21, RNA in situ)
- Meg3: (TS21, RNA in situ); (TS20, RNA in situ)
- Meiob: (TS21, RNA in situ)
- Meis1: (TS20, RNA in situ); (TS23, RNA in situ)
- Meis2: (TS28, RT-PCR) PMID:9337137
- Mest (mesoderm specific transcript): (TS28, RT-PCR) PMID:9601990
- Mfap1b: (TS20, RNA in situ)
- Mfap2: (TS20, RNA in situ)
- Mfap4: (TS21, RNA in situ); (TS20, RNA in situ)
- Mfap5: (TS21, RNA in situ)
- Mgp: (TS20, RNA in situ); (TS28, RNA in situ)
- Mif: (TS25, RNA in situ)
- Mmrn1: (TS21, RNA in situ)
- Mpzl2: (TS23, RNA in situ)
- Mrps23: (TS21, RNA in situ)
- Ms4a6b (membrane-spanning 4-domains, subfamily A, member 6B): (TS21, RNA in situ)
- Msx1: (TS21, RNA in situ); (TS25, RNA in situ)
- Msx2: (TS21, RNA in situ)
- Mtap: (TS20, RNA in situ)
- Mtch2: (TS20, RNA in situ)
- Mup11: (TS21, RNA in situ)
- Mybpc1: (TS21, RNA in situ)
- Myh11: (TS20, RNA in situ); (TS28, RNA in situ)
- Myl9: (TS23, RNA in situ); (TS21, RNA in situ)
- Mynn: (TS20, RNA in situ)
- Myo15b: (TS21, RNA in situ)
- Nabp1: (TS21, RNA in situ)
- Nampt: (TS20, RNA in situ)
- Ncbp2: (TS20, RNA in situ)
- Ndrg1: (TS23, RNA in situ)
- Ndufa11: (TS21, RNA in situ)
- Nebl: (TS21, RNA in situ)
- Nfat5: (TS21, RNA in situ)
- Nfia: (TS21, RNA in situ)
- Nfib: (TS23, RNA in situ)
- Nfs1: (TS20, RNA in situ)
- Niban1: (TS21, RNA in situ)
- Nid2: (TS20, RNA in situ)
- Nphp1: (TS21, RNA in situ)
- Npnt: (TS23, RNA in situ)
- Npy: (TS20, RNA in situ); (TS21, RNA in situ)
- Nr2f1os: (TS21, RNA in situ)
- Nr2f2: (TS21, RNA in situ)
- Nr3c1: (TS23, RNA in situ)
- Nrg1: (TS21, immunohistochemistry) PMID:10545246
- Ntrk3: (TS21, RNA in situ)
- Nuf2: (TS20, RNA in situ)
- Nusap1: (TS20, RNA in situ)
- Ofd1: (TS21, RNA in situ)
- Olfml3: (TS21, RNA in situ)
- Osr2: (TS21, RNA in situ)
- P4ha1: (TS20, RNA in situ)
- Paics: (TS20, RNA in situ)
- Papss2 (3'-phosphoadenosine 5'-phosphosulfate synthase 2): (TS20, RNA in situ)
- Pbx2: (TS21, RNA in situ)
- Pcdh19: (TS20, RNA in situ)
- Pcnt: (TS20, RNA in situ)
- Pcyox1: (TS20, RNA in situ)
- Pdgfa: (TS21, RNA in situ)
- Pdgfra: (TS21, RNA in situ)
- Pdgfrb: (TS25, RNA in situ)
- Pecam1: (TS21, immunohistochemistry) PMID:12810604
- Pelo: (TS25, RNA in situ)
- Pepd: (TS20, RNA in situ)
- Pgam1: (TS20, RNA in situ)
- Phlda2: (TS21, RNA in situ)
- Pid1: (TS21, RNA in situ)
- Pin1: (TS21, immunohistochemistry) PMID:12810604
- Pitx2: (TS23, RNA in situ)
- Pja1: (TS20, RNA in situ)
- Pmaip1: (TS21, RNA in situ)
- Pmpca: (TS20, RNA in situ)
- Pnma8a: (TS21, RNA in situ)
- Podxl2: (TS21, RNA in situ)
- Poldip2: (TS20, RNA in situ)
- Pou5f1: (TS20, RNA in situ)
- Ppp1r3c: (TS21, RNA in situ)
- Prc1: (TS20, RNA in situ)
- Prdm1 (PR domain containing 1, with ZNF domain): (TS21, RNA in situ)
- Prickle2: (TS21, RNA in situ)
- Prpf19: (TS20, RNA in situ)
- Prr36: (TS23, RNA in situ)
- Prr5l: (TS23, RNA in situ)
- Prss23: (TS21, RNA in situ)
- Psd2: (TS20, RNA in situ); (TS21, RNA in situ)
- Psmc2: (TS20, RNA in situ)
- Psme3: (TS21, RNA in situ)
- Pspc1: (TS20, RNA in situ)
- Ptk2: (TS25, RNA in situ)
- Ptn: (TS20, RNA in situ)
- Ptp4a2: (TS20, RNA in situ)
- Ptprz1: (TS20, RNA in situ)
- Rac1 (Rac family small GTPase 1): (TS25, RNA in situ)
- Rad23b: (TS20, RNA in situ)
- Rbms2: (TS20, RNA in situ)
- Rbp1: (TS21, RNA in situ)
- Reck: (TS21, RNA in situ)
- Rel: (TS21, RNA in situ)
- Rgs5: (TS25, RNA in situ)
- Rhbg: (TS23, RNA in situ)
- Rhoa: (TS20, RNA in situ)
- Rhox9: (TS21, RNA in situ) PMID:10864470
- Rif1: (TS20, RNA in situ)
- Riok2: (TS20, RNA in situ)
- Rnf187: (TS25, RNA in situ)
- Ror1: (TS25, RNA in situ)
- Ror2: (TS25, RNA in situ); (TS28, immunohistochemistry) PMID:24753105
- Rps9: (TS20, RNA in situ); (TS21, RNA in situ)
- Rspo1: (TS21, RNA in situ); (TS25, RNA in situ)
- Rspo3: (TS25, RNA in situ)
- S1pr3: (TS21, RNA in situ)
- Sae1: (TS20, RNA in situ)
- Sbspon: (TS21, RNA in situ)
- Scel: (TS23, RNA in situ)
- Scnn1b: (TS21, RNA in situ)
- Sel1l: (TS21, RNA in situ)
- Sema3c: (TS25, RNA in situ)
- Sema5a: (TS21, RNA in situ)
- Serpinb5: (TS28, RNA in situ)
- Sgcb: (TS20, RNA in situ)
- Sh3bgrl: (TS20, RNA in situ)
- Shox2 (SHOX homeobox 2): (TS21, RNA in situ)
- Slc14a1: (TS21, RNA in situ)
- Slc18a1: (TS21, RNA in situ)
- Slc25a13: (TS20, RNA in situ)
- Slc27a2: (TS21, RNA in situ)
- Slc2a3: (TS21, RNA in situ)
- Slc3a1: (TS21, RNA in situ)
- Slc6a20b: (TS21, RNA in situ)
- Smarca5 (SNF2 related chromatin remodeling ATPase 5): (TS21, RNA in situ)
- Smoc2: (TS21, RNA in situ)
- Smu1: (TS20, RNA in situ)
- Snai1: (TS25, RNA in situ)
- Snai2: (TS25, RNA in situ)
- Snai3 (snail family zinc finger 3): (TS25, RNA in situ)
- Snrnp70: (TS20, RNA in situ)
- Sostdc1: (TS21, RNA in situ)
- Sox10: (TS25, RNA in situ)
- Sox17: (TS21, RNA in situ)
- Sparc: (TS20, RNA in situ)
- Spdya: (TS22, RNA in situ); (TS21, RNA in situ); 1 more
- Sprr1a: (TS25, RNA in situ)
- Spry2: (TS21, RNA in situ)
- Srd5a2 (steroid 5 alpha-reductase 2): (TS25, RNA in situ)
- Srrm1: (TS20, RNA in situ)
- Stox2 (storkhead box 2): (TS21, RNA in situ)
- Stra6: (TS28, northern) PMID:9203140
- Svopl: (TS20, RNA in situ)
- Sycp1: (TS21, RNA in situ)
- Syn2: (TS21, RNA in situ)
- Synpo: (TS21, RNA in situ)
- Syt13: (TS21, RNA in situ)
- Tagln: (TS21, RNA in situ)
- Tbx2 (T-box 2): (TS21, RNA in situ)
- Tbx3: (TS21, RNA in situ) PMID:22223620
- Tcf7: (TS23, RNA in situ)
- Tcn2: (TS21, RNA in situ)
- Tdrkh: (TS21, RNA in situ)
- Tdrp: (TS22, RNA in situ); (TS21, RNA in situ); 1 more
- Terb1: (TS21, RNA in situ)
- Tes: (TS28, RT-PCR) PMID:23996638; (TS27, RT-PCR) PMID:23996638
- Tesc: (TS20, RNA in situ) PMID:19345287; (TS21, RNA in situ) PMID:19345287
- Tfap2b: (TS21, RNA in situ)
- Tfap2c: (TS21, RNA in situ)
- Tfdp1: (TS20, RNA in situ)
- Tgfb1i1: (TS21, RNA in situ)
- Tgfbi: (TS21, RNA in situ); (TS20, RNA in situ)
- Tgfbr1: (TS21, RNA in situ)
- Tgm5: (TS21, RNA in situ)
- Timp2: (TS20, RNA in situ)
- Tjp2: (TS23, RNA in situ)
- Tjp3: (TS23, RNA in situ)
- Tle4: (TS21, RNA in situ)
- Tmcc3: (TS21, RNA in situ)
- Tmem100: (TS23, RNA in situ)
- Tmem147: (TS21, RNA in situ)
- Tmem255a: (TS21, RNA in situ)
- Tmem45a: (TS21, RNA in situ)
- Top2b: (TS21, RNA in situ)
- Trim35: (TS21, RNA in situ)
- Trpc2: (TS20, RNA in situ)
- Trpm1: (TS21, RNA in situ)
- Tshz3: (TS21, RNA in situ)
- Tspan12: (TS21, RNA in situ)
- Ttr: (TS21, RNA in situ)
- Twist1: (TS25, RNA in situ)
- Twist2 (twist basic helix-loop-helix transcription factor 2): (TS24, RNA in situ); (TS25, RNA in situ)
- Unc5cl: (TS21, RNA in situ)
- Upk1b: (TS25, RNA in situ)
- Usf1: (TS23, RNA in situ)
- Usp39: (TS20, RNA in situ)
- Usp9x: (TS21, RNA in situ)
- Vangl2: (TS27, RT-PCR) PMID:23996638; (TS28, RT-PCR) PMID:23996638
- Vcan: (TS20, RNA in situ)
- Vgll3: (TS21, RNA in situ)
- Vhl: (TS21, RNA in situ) PMID:8521303
- Wdr77: (TS25, RNA in situ)
- Wif1: (TS21, RNA in situ); (TS22, RNA in situ); 1 more
- Wnt1: (TS25, RNA in situ)
- Wnt10a (WNT family member 10A): (TS25, RNA in situ)
- Wnt11: (TS25, RNA in situ)
- Wnt16: (TS25, RNA in situ)
- Wnt2: (TS25, RNA in situ)
- Wnt3a: (TS25, RNA in situ)
- Wnt4: (TS25, RNA in situ)
- Wnt5a: (TS21, RNA in situ); (TS25, RNA in situ)
- Wnt5b (WNT family member 5B): (TS25, RNA in situ)
- Wnt6: (TS25, RNA in situ)
- Wnt7a: (TS25, RNA in situ); (TS28, western) PMID:18351675; 1 more
- Wnt7b: (TS25, RNA in situ); (TS28, western) PMID:18351675
- Wnt9a (WNT family member 9A): (TS25, RNA in situ)
- Wt1: (TS25, RNA in situ)
- Xist: (TS20, RNA in situ)
- Ywhab: (TS20, RNA in situ)
- Zeb2: (TS21, RNA in situ); (TS25, RNA in situ)
- Zfp462: (TS28, RT-PCR) PMID:17353115
- Zfp623: (TS20, RNA in situ)

Structure: female reproductive system
Identifier: EMAPA:17959
Parent terms: part of reproductive system
Child terms with annotated genes: mesovarium (12); ovary (4814); Mullerian tubercle (3); labial fold (1); genital tubercle of female (139); oviduct (1138); vagina (380); female associated reproductive structure (1231); mesonephros of female (386); uterus (2144); labial swelling (20); clitoris (16); female external genitalia (142); nephric duct of female (138); paramesonephric duct of female (239); placenta (1502); female reproductive system epithelium (312); female reproductive system mesenchyme (293); female accessory gland (1)
